Organism: Homo sapiens
Source: ChEA3 tissue library, urinary
Content: genes co-expressed with the factor in samples of this tissue

Co-expressed genes (300):
ZFP69B, TSLIG2, TRMT10A, C1orf52, MPHOSPH10, CWC22, PHOSPHO2, GORAB, TRMT13, METTL18, RO60, SDAD1, RRP15, LARP1B, PRPF40A, ZMYM1, ABCA11P, ASTE1, MYNN, ZNF669, RBM45, COMMD2, SRFBP1, GTPBP8, LRRFIP1P1,
RNASEH1, PDCD10, IWS1, NIFK, ZNF644, PLEKHA3, TMA16, TRMT10C, SPAST, TRNT1, CDC73, RP11-366M4.11, DUSP12, ZNF501, DHX36, GPATCH11, ANAPC10, GLMN, WDR43, KIAA1586, FBXO45, RCHY1, CEBPZ, DDX20, ETAA1,
BARD1, TTC27, PPP4R2, MTIF2, TTC32, PNO1, RP11-767N6.2, SNHG33, ZC3H15, MTF2, SMARCAD1, ZNF197, RP11-20O24.4, ARL13B, RP11-50D9.1, SERBP1P5, PRPF38B, SIKE1, GNPDA2, FASTKD2, MRPL19, SPRTN, HNRNPR, CTD-2021K4.1, NAA35,
LRRC39, CHAC2, PIGF, LZIC, AASDH, NFXL1, PDIK1L, ZSCAN20, FAIM, ELOCP19, RP11-343H5.4, UCHL5, WDCP, RP11-216N14.7, KBTBD8, TAF1A, ODR4, ASB14, KIF2A, RP11-271C24.3, EFCAB7, CEP135, E2F6, PDCL3, ZNF678,
AC073410.1, CAMKMT, ZFP69, CHMP2B, SYDE2, DBR1, CCDC39, RWDD3, ZBTB49, FTH1P3, UTP3, RP11-203F10.6, CBX5P1, RP11-244H3.4, MRPS14, CEP170P1, CCDC18, RP11-102M11.1, BCAS2, UTP23, AGGF1P3, C2orf69, RBMXL1, PSMD12, ZNHIT6,
METTL5, BBS7, TIGD4, ZNF670, LCORL, RP11-551G24.2, REST, GSTCD, ASNSD1, CENPS-CORT, RPL18AP7, PP2D1, MARS2, CCNJP2, RP11-568G11.4, BLZF1, AC009302.2, FASTKD1, DCUN1D1, AC021106.1, THUMPD2, GCFC2, RPE, RP11-476C8.2, SRBD1,
AURKAP1, GUF1, FNBP1P1, RP11-177C12.1, TRIM60P14, ZDBF2, RPSAP16, PMS1, RPL7P7, AC073052.1, OSBPL11, RP4-657E11.10, SLC2A3P2, PIGM, KLHL27, APOBEC4, RPL5P4, DPRXP1, U2SURP, PAK1IP1, TAF13, AL365181.1, TIPRL, RP11-329A14.1, TXNP6,
LYG2, TMPPE, C3orf49, RP11-529H22.1, NPM1P29, RP11-330C7.3, METTL14, RP11-115A14.1, LIAS, RP5-966M1.7, MIER1, NAP1L4P1, SPDYA, HSPA8P19, RP11-201O14.1, EIF2S2P5, LRRC40, RPL6P2, RP11-390G14.1, APPL1, RP11-453E17.4, MBD4, FIP1L1, EEF1B2P7, ALG6,
TMTC3, SASS6, EEF1A1P32, RPL31P20, RALGPS2, POGLUT1, PTRH2, FCF1P2, GTF3C3, UTP15, NBPF2P, TRIT1, CENPC, TPM4P1, ORMDL1, NDUFAF4P4, ZBBX, NDUFB4P1, TSACC, RP11-378J18.6, PPIG, EXOC8, RBM44, RPL21P23, RP11-311B14.1,
AC018463.4, NSUN3, CFAP276, CHML, FTH1P20, GDI2P2, AC019070.1, DUTP1, RP11-739N20.3, HSPE1P13, RP11-206F17.2, MTCO1P46, RP11-608O8.2, RP11-392O18.2, MRPS18AP1, FCF1P7, HMGN1P8, AC108868.3, PKN2, CCDC138, NPM1P39, RPL21P32, RP11-334A14.2, RP11-723O4.6, ZNF281,
RP11-157F20.1, PTTG2, AC069063.2, ZCWPW2, WARS2, POLR2B, RAD51AP1P1, MORF4L1P1, VPS26BP1, PDC, RPL17P17, RP11-624D20.1, KLHL2P1, MCUB, AC144530.1, TBCAP3, AC140076.1, TPM3P7, RP11-731J8.1, BLOC1S4, RPL7P17, RNF168, GAPDHP49, MTATP8P1, TIMCC,
AC074367.1, RP11-537I16.2, MTND2P23, RP11-537E18.1, EXOC1, KCNJ2, GTPBP4, RP11-382D8.3, RP4-700A9.1, MTND5P25, GPR75, MAK16, YBX1P3, RP11-690I21.1, RP11-451F14.1, RP11-333E13.2, RPL12P20, AC097721.1, HSPE1P25, AC007256.5, DPH3, CCDC121, ROPN1B, RP4-635A23.4, ICE1

Transcription factor: ZNF35 (zinc finger protein 35)
